ATP-dependent topological DNA co-entrapment activity
Candida albicans SC5314, Gene Ontology annotations

A DNA binding activity in which a protein complex interacts with at least one DNA duplex to encircle the DNA molecules with a loose fitting ring.

Identifier: GO:0061776
Synonyms: ATP-dependent ring closure activity
Parent terms: is a double-stranded DNA binding
Aspect: molecular function
Evidence codes: IEA electronic annotation

Genes annotated directly (2):
- SMC3 (cohesin subunit): contributes to, IEA
- SMC1 (cohesin subunit): contributes to, IEA
